GO term: positive regulation of type I interferon production
Species: Gallus gallus
Database: Gene Ontology annotations
Description: Any process that activates or increases the frequency, rate, or extent of type I interferon production. Type I interferons include the interferon-alpha, beta, delta, episilon, zeta, kappa, tau, and omega gene families.
Identifier: GO:0032481
Synonyms: positive regulation of type I IFN production; up regulation of type I interferon production; up-regulation of type I interferon production; upregulation of type I interferon production
Parent terms: is a positive regulation of cytokine production; is a regulation of type I interferon production
Regulates: positively regulates type I interferon production
Child terms with annotated genes: positive regulation of interferon-alpha production (10); positive regulation of interferon-beta production (17)
Aspect: biological process
Evidence codes: IBA biological aspect of ancestor; IEA electronic annotation; ISS sequence or structural similarity

Genes annotated directly (5):
- CGAS (cyclic GMP-AMP synthase): involved in, IBA; IEA
- GAPDH (glyceraldehyde-3-phosphate dehydrogenase): involved in, ISS; IEA
- IKBKE (inhibitor of nuclear factor kappa B kinase subunit epsilon): involved in, IBA; IEA
- IRF7 (interferon regulatory factor 7): involved in, IEA; ISS
- TMEM173 (transmembrane protein 173): involved in, IEA; IBA; ISS

Genes annotated directly: involved in, IEA (15):
BIRC8, DHX33, DHX58, G3BP1, IRF1, IRF5, KPNA2, MYD88, PBLD, TANK, TRAF3IP3, TRAF6, TRIM28, UAP1, USP22

Further genes annotated to more specific terms (17):
- TLR4 (toll like receptor 4)
- TLR3 (toll like receptor 3)
- IFIH1 (interferon induced with helicase C domain 1)
- RIOK3 (RIO kinase 3)
- POLR3F (RNA polymerase III subunit F)
- TOMM70 (translocase of outer mitochondrial membrane 70)
- ARRDC4 (arrestin domain containing 4)
- POLR3B (RNA polymerase III subunit B)
- TRIM65 (tripartite motif containing 65)
- PTPN22 (protein tyrosine phosphatase non-receptor type 22)
- TBK1 (TANK binding kinase 1)
- SETD2 (SET domain containing 2)
- HSPD1 (heat shock protein family D (Hsp60) member 1)
- STAT1 (signal transducer and activator of transcription 1)
- HMGB2 (high mobility group box 2)
- DHX36 (DEAH-box helicase 36)
- POLR3A (RNA polymerase III subunit A)
